IRAK1 (interleukin 1 receptor associated kinase 1)
Homo sapiens, KEA3, PhosD.All library

Content: substrates predicted by PhosD

Predicted substrates (111):
- NLK (nemo like kinase)
- STAT1 (signal transducer and activator of transcription 1)
- CDK9 (cyclin dependent kinase 9)
- NTRK3 (neurotrophic receptor tyrosine kinase 3)
- CDK11A (cyclin dependent kinase 11A)
- ALK (ALK receptor tyrosine kinase)
- EFCAB14 (EF-hand calcium binding domain 14)
- PBK (PDZ binding kinase)
- RET (ret proto-oncogene)
- IRAK2 (interleukin 1 receptor associated kinase 2)
- IRAK1 (interleukin 1 receptor associated kinase 1)
- CDK16 (cyclin dependent kinase 16)
- STAT3 (signal transducer and activator of transcription 3)
- COQ8A (coenzyme Q8A)
- FER (FER tyrosine kinase)
- STAT2 (signal transducer and activator of transcription 2)
- MAPK9 (mitogen-activated protein kinase 9)
- CASP8 (caspase 8)
- SOCS7 (suppressor of cytokine signaling 7)
- STAT4 (signal transducer and activator of transcription 4)
- FGFR1 (fibroblast growth factor receptor 1)
- STAT5A (signal transducer and activator of transcription 5A)
- TLK1 (tousled like kinase 1)
- MAPK3 (mitogen-activated protein kinase 3)
- MET (MET proto-oncogene, receptor tyrosine kinase)
- PTK2B (protein tyrosine kinase 2 beta)
- STAT6 (signal transducer and activator of transcription 6)
- MAP3K5 (mitogen-activated protein kinase kinase kinase 5)
- CHUK (component of inhibitor of nuclear factor kappa B kinase complex)
- SRC (SRC proto-oncogene, non-receptor tyrosine kinase)
- AKT2 (AKT serine/threonine kinase 2)
- DAPK3 (death associated protein kinase 3)
- SYK (spleen associated tyrosine kinase)
- EPHA3 (EPH receptor A3)
- CSNK2A1 (casein kinase 2 alpha 1)
- SQSTM1 (sequestosome 1)
- PRKCB (protein kinase C beta)
- NLRP12 (NLR family pyrin domain containing 12)
- TOLLIP (toll interacting protein)
- CABP1 (calcium binding protein 1)
- MAPK14 (mitogen-activated protein kinase 14)
- BTK (Bruton tyrosine kinase)
- LCK (LCK proto-oncogene, Src family tyrosine kinase)
- FGFR3 (fibroblast growth factor receptor 3)
- PRKDC (protein kinase, DNA-activated, catalytic subunit)
- FGFR2 (fibroblast growth factor receptor 2)
- STAT5B (signal transducer and activator of transcription 5B)
- PDGFRA (platelet derived growth factor receptor alpha)
- LYN (LYN proto-oncogene, Src family tyrosine kinase)
- FES (FES proto-oncogene, tyrosine kinase)
- CDK11B (cyclin dependent kinase 11B)
- RIPK2 (receptor interacting serine/threonine kinase 2)
- IKBKB (inhibitor of nuclear factor kappa B kinase subunit beta)
- TGFBR1 (transforming growth factor beta receptor 1)
- GNA12 (G protein subunit alpha 12)
- ATM (ATM serine/threonine kinase)
- PTK2 (protein tyrosine kinase 2)
- MAP3K13 (mitogen-activated protein kinase kinase kinase 13)
- FYN (FYN proto-oncogene, Src family tyrosine kinase)
- JAK1 (Janus kinase 1)
- CAMKK2 (calcium/calmodulin dependent protein kinase kinase 2)
- PRKCE (protein kinase C epsilon)
- RELA (RELA proto-oncogene, NF-kB subunit)
- MAP3K7 (mitogen-activated protein kinase kinase kinase 7)
- FLT1 (fms related receptor tyrosine kinase 1)
- ARAF (A-Raf proto-oncogene, serine/threonine kinase)
- MAPK8 (mitogen-activated protein kinase 8)
- LRRK2 (leucine rich repeat kinase 2)
- RHOT1 (ras homolog family member T1)
- AKT1 (AKT serine/threonine kinase 1)
- PRKCD (protein kinase C delta)
- STAP2 (signal transducing adaptor family member 2)
- MTOR (mechanistic target of rapamycin kinase)
- JAK2 (Janus kinase 2)
- CAPNS1 (calpain small subunit 1)
- CAPN1 (calpain 1)
- EIF2AK2 (eukaryotic translation initiation factor 2 alpha kinase 2)
- TP53 (tumor protein p53)
- TNRC6B (trinucleotide repeat containing adaptor 6B)
- TEC (tec protein tyrosine kinase)
- IGF1R (insulin like growth factor 1 receptor)
- EPHA5 (EPH receptor A5)
- RNF31 (ring finger protein 31)
- PRKCZ (protein kinase C zeta)
- SRI (sorcin)
- BMX (BMX non-receptor tyrosine kinase)
- MAP3K3 (mitogen-activated protein kinase kinase kinase 3)
- FGR (FGR proto-oncogene, Src family tyrosine kinase)
- PTPN11 (protein tyrosine phosphatase non-receptor type 11)
- FADD (Fas associated via death domain)
- PRKCA (protein kinase C alpha)
- MAPK1 (mitogen-activated protein kinase 1)
- PRKCI (protein kinase C iota)
- ERBB2 (erb-b2 receptor tyrosine kinase 2)
- RPS6KA5 (ribosomal protein S6 kinase A5)
- TNFAIP3 (TNF alpha induced protein 3)
- FGFR4 (fibroblast growth factor receptor 4)
- IRAK4 (interleukin 1 receptor associated kinase 4)
- NFKB1 (nuclear factor kappa B subunit 1)
- GNA13 (G protein subunit alpha 13)
- MYD88 (MYD88 innate immune signal transduction adaptor)
- PDGFRB (platelet derived growth factor receptor beta)
- IRAK3 (interleukin 1 receptor associated kinase 3)
- HCK (HCK proto-oncogene, Src family tyrosine kinase)
- BCL10 (BCL10 immune signaling adaptor)
- RUNX2 (RUNX family transcription factor 2)
- LATS2 (large tumor suppressor kinase 2)
- NEK9 (NIMA related kinase 9)
- ATR (ATR checkpoint kinase)
- EGFR (epidermal growth factor receptor)
- JAK3 (Janus kinase 3)
